Organism: Homo sapiens
Source: Enrichr library Rummagene signatures
Set type: gene sets mined from supplementary tables of open-access papers
Resource: https://rummagene.com/

Labelled down (12):
NOL11, NFXL1, PHF13, PABPC3, COL4A6, ORC1, PGAP3, COL6A3, FBLN1, STOM, KLHL3, PABPC1

Set: PMC3145766-pone.0022856.s007.xlsx-Down-reg-overrep-bp-BINGO-Unnamed 137
Study: PMC3145766
